Organism: Homo sapiens
Source: Enrichr library lncHUB lncRNA Co-Expression
Set type: genes whose expression correlates most with the named gene across public RNA-seq samples
Resource: https://amp.pharm.mssm.edu/lnchub/

Genes (100):
- ADAMTS14 (ADAM metallopeptidase with thrombospondin type 1 motif 14)
- ADAP2 (ArfGAP with dual PH domains 2)
- ALDH1A2 (aldehyde dehydrogenase 1 family member A2)
- ALX1 (ALX homeobox 1)
- ASCL3 (achaete-scute family bHLH transcription factor 3)
- ATP23 (ATP23 metallopeptidase and ATP synthase assembly factor homolog)
- BDKRB2 (bradykinin receptor B2)
- C11orf24 (chromosome 11 open reading frame 24)
- C1QA (complement C1q A chain)
- C1QB (complement C1q B chain)
- C8orf58 (chromosome 8 open reading frame 58)
- CCR3 (C-C motif chemokine receptor 3)
- CD14 (CD14 molecule)
- CD163L1 (CD163 molecule like 1)
- CD209 (CD209 molecule)
- CD248 (CD248 molecule)
- CDK4 (cyclin dependent kinase 4)
- CLN6 (CLN6 transmembrane ER protein)
- DDX49 (DEAD-box helicase 49)
- DVL2 (dishevelled segment polarity protein 2)
- EMILIN2 (elastin microfibril interfacer 2)
- EMP3 (epithelial membrane protein 3 (MAM blood group))
- EXO1 (exonuclease 1)
- EXTL1 (exostosin like glycosyltransferase 1)
- F13A1 (coagulation factor XIII A chain)
- FGF16 (fibroblast growth factor 16)
- FOLR2 (folate receptor beta)
- FOXD3 (forkhead box D3)
- FTL (ferritin light chain)
- G6PD (glucose-6-phosphate dehydrogenase)
- GYPC (glycophorin C (Gerbich blood group))
- H1-3 (H1.3 linker histone, cluster member)
- H2AC13 (H2A clustered histone 13)
- H2AC15 (H2A clustered histone 15)
- HTRA3 (HtrA serine peptidase 3)
- LRRN4CL (LRRN4 C-terminal like)
- LSM10 (LSM10, U7 small nuclear RNA associated)
- LXN (latexin)
- LYVE1 (lymphatic vessel endothelial hyaluronan receptor 1)
- MAP1LC3C (microtubule associated protein 1 light chain 3 gamma)
- MLANA (melan-A)
- MMACHC (metabolism of cobalamin associated C)
- MMP17 (matrix metallopeptidase 17)
- MOK (MOK protein kinase)
- MTHFD1L (methylenetetrahydrofolate dehydrogenase (NADP+ dependent) 1 like)
- MYBBP1A (MYB binding protein 1a)
- NARF (nuclear prelamin A recognition factor)
- NCF4 (neutrophil cytosolic factor 4)
- NDC80 (NDC80 kinetochore complex component)
- OR4D2 (olfactory receptor family 4 subfamily D member 2)
- OR52E4 (olfactory receptor family 52 subfamily E member 4)
- P3H1 (prolyl 3-hydroxylase 1)
- PARVB (parvin beta)
- PAX3 (paired box 3)
- PELP1 (proline, glutamate and leucine rich protein 1)
- PES1 (pescadillo ribosomal biogenesis factor 1)
- PHETA2 (PH domain containing endocytic trafficking adaptor 2)
- PHF23 (PHD finger protein 23)
- PIR (pirin)
- PLEKHO2 (pleckstrin homology domain containing O2)
- POPDC3 (popeye domain cAMP effector 3)
- PRAME (PRAME nuclear receptor transcriptional regulator)
- PSMB6 (proteasome 20S subunit beta 6)
- RAB32 (RAB32, member RAS oncogene family)
- RAB3IL1 (RAB3A interacting protein like 1)
- RGS20 (regulator of G protein signaling 20)
- RHBDD3 (rhomboid domain containing 3)
- RPUSD3 (RNA pseudouridine synthase D3)
- RXYLT1 (ribitol xylosyltransferase 1)
- S1PR2 (sphingosine-1-phosphate receptor 2)
- SENP3 (SUMO specific peptidase 3)
- SGCG (sarcoglycan gamma)
- SIGLEC1 (sialic acid binding Ig like lectin 1)
- SLC3A2 (solute carrier family 3 member 2)
- SLC7A11 (solute carrier family 7 member 11)
- SNX8 (sorting nexin 8)
- SOST (sclerostin)
- SOX10 (SRY-box transcription factor 10)
- SPANXA1 (sperm protein associated with the nucleus, X-linked, family member A1)
- SPANXA2 (SPANX family member A2)
- SPATA31A1 (SPATA31 subfamily A member 1)
- SRM (spermidine synthase)
- STAB1 (stabilin 1)
- SYDE1 (synapse defective Rho GTPase activating protein 1)
- TALDO1 (transaldolase 1)
- TARBP2 (TARBP2 subunit of RISC loading complex)
- TEDC2 (tubulin epsilon and delta complex 2)
- TGIF1 (TGFB induced factor homeobox 1)
- TIMM22 (translocase of inner mitochondrial membrane 22)
- TKT (transketolase)
- TMEM201 (transmembrane protein 201)
- TRIM16L (tripartite motif containing 16 like (pseudogene))
- TXNRD1 (thioredoxin reductase 1)
- VGLL2 (vestigial like family member 2)
- VPS33B (VPS33B late endosome and lysosome associated)
- WDR46 (WD repeat domain 46)
- WNT10B (Wnt family member 10B)
- WNT5A (Wnt family member 5A)
- ZNF280A (zinc finger protein 280A)
- ZNF668 (zinc finger protein 668)

Gene list: LINC01895
